ARRB2
Homo sapiens, Enrichr library BioPlex 2017

Set type: proteins that physically interact with the named protein or belong to its complex
Resource: http://bioplex.hms.harvard.edu/

Genes (31):
AARSD1 AFF4 AHCYL1 AHCYL2 ARK2N ARR3 ARRB1 BRPF1 CCDC102B CENPB DNAAF8 EMILIN1 EPB41L5 FLNB GPR156 GPR55 JPH1 KANK1 MLLT1 MLLT3 NAA15 NFKBIL1 NOLC1 RAD18 RFX1
RTF1 TFAP4 TNFSF8 TPCN2 UTP25 WDR70
